# Mouse 34 Sncg

Organism: Mus musculus
Source: Enrichr library Allen Brain Atlas 10x scRNA 2021
Set type: marker genes of a cell type
Resource: https://portal.brain-map.org/

Up-regulated or higher (68):
Dph5, Rexo2, Ngrn, Iqsec3, Prkd1, Larp1b, Plppr1, Glul, Lima1, Ubr5, Tbl1x, Marchf3, Samd4, Ggct, Cers5, Gab2, Dpysl5, Erbin, Tnfaip8l3, Tnks, Fgf1, Egln3, Sfxn1, Cuedc1, Tbc1d30,
Med21, Tceal8, Lgr4, Plcg1, Prkar2b, Celf6, Mamld1, Csdc2, Sarnp, A330102I10Rik, Tceal5, Mir670hg, Fndc3a, Chrna7, Spcs2, Cars1, Lix1, Stk11, Cacng4, Hmbox1, Itsn1, Hipk2, Mrpl13, Rbm4b, Zhx3,
Kif13b, Vldlr, Uri1, Agpat4, Smarca1, Trmt112, Gng4, Lrrc58, Smim30, E130308A19Rik, Enho, Mfsd11, C9orf72, Epb41l4b, Sorcs2, Ndufa11, Yjefn3, Socs5

Down-regulated or lower (14):
Adcy2, Apba2, Baiap2, Cacna1a, Dpp10, Entrep2, Gria3, Grm7, Prickle1, Ptk2b, Rgs7, Slc24a2, Syt7, Vip
